Set: negative regulation of axonogenesis (GO:0050771)
Species: Danio rerio
Database: FishEnrichr library GO Biological Process 2018
Set type: genes annotated to a Gene Ontology biological process

Genes (10):
epha4a, epha4b, epha4l, musk, si:ch211-215c18, si:dkeyp-69c1, slit2, slit3, thy1, tncb
